microRNA set: myosin V complex (GO:0031475)
Species: Homo sapiens
Database: miEAA, GO Annotations indirect mature

microRNAs (87):
hsa-miR-1182, hsa-miR-1250-3p, hsa-miR-1264, hsa-miR-1266-5p, hsa-miR-128-3p, hsa-miR-130a-5p, hsa-miR-130b-3p, hsa-miR-148a-3p, hsa-miR-15a-5p, hsa-miR-15b-5p, hsa-miR-16-5p, hsa-miR-181a-2-3p, hsa-miR-192-3p, hsa-miR-194-3p, hsa-miR-195-5p, hsa-miR-19b-3p, hsa-miR-216a-3p, hsa-miR-23a-3p, hsa-miR-23b-3p, hsa-miR-23c, hsa-miR-24-3p, hsa-miR-2467-3p, hsa-miR-27a-3p, hsa-miR-27b-3p, hsa-miR-302f,
hsa-miR-3189-5p, hsa-miR-33a-3p, hsa-miR-3613-3p, hsa-miR-3664-3p, hsa-miR-3678-3p, hsa-miR-3681-3p, hsa-miR-3688-5p, hsa-miR-3691-5p, hsa-miR-3915, hsa-miR-3928-3p, hsa-miR-3978, hsa-miR-424-5p, hsa-miR-4252, hsa-miR-4263, hsa-miR-4276, hsa-miR-4287, hsa-miR-4469, hsa-miR-4496, hsa-miR-4518, hsa-miR-4524a-5p, hsa-miR-4524b-5p, hsa-miR-4635, hsa-miR-4685-3p, hsa-miR-4713-5p, hsa-miR-4738-3p,
hsa-miR-4758-3p, hsa-miR-4803, hsa-miR-497-5p, hsa-miR-5000-5p, hsa-miR-500b-3p, hsa-miR-503-5p, hsa-miR-508-5p, hsa-miR-520a-5p, hsa-miR-525-5p, hsa-miR-545-5p, hsa-miR-548c-3p, hsa-miR-5693, hsa-miR-5699-5p, hsa-miR-570-3p, hsa-miR-576-3p, hsa-miR-576-5p, hsa-miR-629-3p, hsa-miR-646, hsa-miR-6501-3p, hsa-miR-6505-5p, hsa-miR-6507-3p, hsa-miR-660-5p, hsa-miR-664a-3p, hsa-miR-6719-3p, hsa-miR-6730-3p,
hsa-miR-6757-3p, hsa-miR-6838-5p, hsa-miR-6847-5p, hsa-miR-6867-3p, hsa-miR-6888-5p, hsa-miR-7113-3p, hsa-miR-7150, hsa-miR-7977, hsa-miR-8064, hsa-miR-875-3p, hsa-miR-888-3p, hsa-miR-891a-3p
